Organism: Mus musculus
Source: miEAA, NPInter mature

microRNAs (4):
- mmu-miR-128-3p
- mmu-miR-27a-3p
- mmu-miR-27b-3p
- mmu-miR-6539

microRNA set: Gm5819
